GO term: regulation of DNA-templated transcription elongation
Species: Canis lupus familiaris
Database: Gene Ontology annotations
Description: Any process that modulates the frequency, rate or extent of transcription elongation, the extension of an RNA molecule after transcription initiation and promoter clearance by the addition of ribonucleotides catalyzed by a DNA-dependent RNA polymerase.
Identifier: GO:0032784
Synonyms: regulation of DNA-dependent transcription, elongation; regulation of DNA-templated transcription, elongation; regulation of transcription elongation, DNA-dependent
Parent terms: is a regulation of DNA-templated transcription
Regulates: regulates DNA-templated transcription elongation
Child terms with annotated genes: negative regulation of DNA-templated transcription, elongation (14); positive regulation of DNA-templated transcription, elongation (28); regulation of transcription elongation by RNA polymerase II (43)
Aspect: biological process
Evidence codes: IBA biological aspect of ancestor; IEA electronic annotation

Genes annotated directly (4):
- SETD5 (SET domain containing 5): involved in, IEA
- CCAR2 (cell cycle and apoptosis regulator 2): involved in, IEA
- SUPT5H (SPT5 homolog, DSIF elongation factor subunit): involved in, IEA
- ZNF326 (zinc finger protein 326): involved in, IBA; IEA

Further genes annotated to more specific terms (48):
- INTS3 (integrator complex subunit 3)
- BTBD18 (BTB domain containing 18)
- ELL3 (elongation factor for RNA polymerase II 3)
- LOC102152097 (RNA polymerase II elongation factor ELL2-like)
- INTS8 (integrator complex subunit 8)
- ELL (elongation factor for RNA polymerase II)
- KAT7 (lysine acetyltransferase 7)
- SCAF8 (SR-related CTD associated factor 8)
- AFF1 (ALF transcription elongation factor 1)
- PPP2CA (protein phosphatase 2 catalytic subunit alpha)
- GTF2F1 (general transcription factor IIF subunit 1)
- SUPT16H (SPT16 homolog, facilitates chromatin remodeling subunit)
- ZMYND11 (zinc finger MYND-type containing 11)
- EAF2 (ELL associated factor 2)
- PPP1CA (protein phosphatase 1 catalytic subunit alpha)
- NELFE (negative elongation factor complex member E)
- CDC73 (cell division cycle 73)
- PARP1 (poly(ADP-ribose) polymerase 1)
- INTS14 (integrator complex subunit 14)
- ZC3H4 (zinc finger CCCH-type containing 4)
- SUPT4H1 (SPT4 homolog, DSIF elongation factor subunit)
- PWWP2A (PWWP domain containing 2A)
- CTNNB1 (catenin beta 1)
- ZC3H6 (zinc finger CCCH-type containing 6)
- ZMYND8 (zinc finger MYND-type containing 8)
- RNF168 (ring finger protein 168)
- RECQL5 (RecQ like helicase 5)
- INTS15 (integrator complex subunit 15)
- PPP1R10 (protein phosphatase 1 regulatory subunit 10)
- CDK13 (cyclin dependent kinase 13)
- INTS12 (integrator complex subunit 12)
- CDK9 (cyclin dependent kinase 9)
- INTS7 (integrator complex subunit 7)
- INTS1 (integrator complex subunit 1)
- INTS13 (integrator complex subunit 13)
- WDR82 (WD repeat domain 82)
- NELFB (negative elongation factor complex member B)
- CDK12 (cyclin dependent kinase 12)
- LDB1 (LIM domain binding 1)
- NELFCD (negative elongation factor complex member C/D)
- INTS5 (integrator complex subunit 5)
- ELL2 (elongation factor for RNA polymerase II 2)
- CCNK (cyclin K)
- NELFA (negative elongation factor complex member A)
- INTS11 (integrator complex subunit 11)
- CCNT1 (cyclin T1)
- PWWP2B (PWWP domain containing 2B)
- LEO1 (LEO1 homolog, Paf1/RNA polymerase II complex component)
